ONS76
Homo sapiens, Harmonizome dataset CCLE Cell Line Gene CNV Profiles

Set type: cell line
Association: gene-cell line associations by copy number variation of gene across cell lines
Measurement: copy number variation by microarray

High copy number (40):
DEFB125, SNX29P2, ADGRB3, RPTOR, CHST11, CCNY, OPCML, USP25, SHLD2, GLOD4, RABGAP1L, RNASE3, RNASE2CP, ZC3H18, CPNE8, STK10, CEP170, INSYN2B, DOCK2, PRAMEF4, PRAMEF10, DLG2, PMS2, SPANXA2-OT1, SPATA31A6,
LOC649330, HNRNPCL1, CCZ1, LOC100288637, FAM86B2, PRAMEF2, BUB1, RBM33, CNTNAP3B, RPL31P11, LMTK1, TNXB, SORD, SGCZ, LOC100506990

Low copy number (661):
SCGB2B3P, ARHGEF18, YJU2, SLC7A14, ZFP82, SNAPC1, CYP2F1, CILK1, ZC3H15, GSTA1, ANGPTL5, CEP126, CFAP300, MIR3920, CSN3, ALKBH8, LOC643923, MSANTD4, CASP4, CASP12, AASDHPPT, CASP1, CASP5, DDI1, ELMOD1,
ZW10, CLDN25, TMPRSS5, MIR4301, MIR4491, LOC100132078, NCAM1-AS1, ANKK1, C11orf87, HOATZ, MIR34C, LAYN, MIR34B, SHANK2, ARHGAP42, TMEM123, MMP8, MMP1, MMP3, MMP10, MMP27, WTAPP1, MMP20, RDX, MMP12,
TEX12, NKAPD1, PIH1D2, IL18, CRYAB, FDXACB1, DIXDC1, DLAT, C11orf52, ALG9, PLET1, HSPB2, HSPB2-C11orf52, PPP2R1B, BCO2, SDHD, TIMM8B, KBTBD3, LRP1B, SLC35F2, CARD16, CARD17P, CARD18, SLN, LOC643733,
ACAT1, POGLUT3, CFAP68, C11orf65, MIR4693, NPAT, QTMAN, MMP13, FDX1, COLCA1, POU2AF2, ARHGAP20, DDX10, NXPE4, USP28, REXO2, HTR3B, HTR3A, POU2AF1, TTC12, BTG4, YAP1, BIRC2, BIRC3, CUL5,
DCUN1D5, PTS, SIK2, MMP7, SNTB1, GALNT6, ATM, MZT2B, ZC3H12C, NXPE1, POU2AF3, NNMT, ZNF582, GRIA4, RAB39A, C11orf71, RBM7, DRD2, NCAM1, EXPH5, ZBTB16, PDGFD, GUCY1A2, PPIB, SNX22,
PLEKHO2, PIF1, CIAO2A, SNX1, RBPMS2, MIR1272, USP3, PCLAF, TUBA3E, DAPK2, OAZ2, USP3-AS1, FBXL22, ANKRD36, C2CD4A, C2CD4B, LACTB, APH1B, LOC284412, PGR, DYNC2H1, CSNK1G1, TRPC6, VPS13C, TPM1,
RPS27L, RAB8B, CA12, TRIP4, MGC15885, MIR190A, LOC644189, MIR628, PIGB, ZNF383, ZNF850, POLR2M, KEAP1, FREM2, CEACAM21, CEACAM4, CEACAM7, ZNF790, PIERCE2, PIK3C2B, RSL24D1, RAB27A, PYGO1, PRTG, ZNF567,
FLT3LG, ALDH16A1, PIH1D1, ZNF566, LOC728752, PPP2R1A, ZNF836, ZNF616, ZNF260, ZNF529, ZNF382, ZNF280D, HSP90AB4P, FOXB1, CEACAM5, CCPG1, APOE, NECTIN2, TOMM40, ZNF790-AS1, GCNT3, DNAAF4, BCL3, CEACAM16, CEACAM19,
MIR4531, DKKL1, PTH2, GFY, SLC17A7, ZNF585A, ZNF585B, FBXO46, RSPH6A, PROKR1, MIR642B, MIR642A, DKFZP434J0226, IGFL2, IGSF23, FAM81A, LINC00926, LINC01530, ZNF175, CEACAM18, SIGLEC6, SIGLEC8, ZNF180, ZNF229, DMWD,
DMPK, HAS1, MIRLET7E, MIR125A, MIR99B, FPR1, SPACA6, ZNF614, ZNF432, AQP9, FPR2, ZNF613, ZNF350, ZNF615, SLTM, CBLC, PPP1R37, APOC1, TRAPPC6A, APOC4, CLASRP, ZNF296, APOC4-APOC2, APOC1P1, GEMIN7,
RELB, BCAM, APOC2, BLOC1S3, EXOC3L2, ZNF345, DNAAF4-CCPG1, CD37, GIPR, TEAD2, QPCTL, SNRPD2, BNIP2, ZNF420, KASH5, SIGLEC17P, IGLON5, CD33, SIGLECL1, VSIG10L, ETFB, LIM2, CLDND2, NKG7, C19orf84,
SIGLEC10, LOC100129083, SIX5, LOC388553, SYMPK, NANOS2, FOXA3, IRF2BP1, MYPOP, GPR4, MIR330, EML2-AS1, EML2, IGFL3, IGFL1, RFX7, ZNF461, TMEM160, PCAT19, TIPE3, MIR4713, DCAF13P3, AP4E1, LOC145783, USP50,
FKRP, STRN4, MIR320E, SLC1A5, MINDY2, CLPTM1, CEACAM22P, IGFL4, PVR, ZNF649, ZNF829, CCNB2, MIR2116, NKPD1, MIR4324, ZNF284, SLC6A16, GTF2A2, NOVA2, ZC3H4, ONECUT1, PNMA8B, PNMA8A, ERCC1, POLR1G,
PPM1N, FOSB, RTN2, PPP1R13L, USP8, NPAS1, ARHGAP35, TMOD2, SPPL2A, TRPM7, DACT3, PTGIR, GNG8, DACT3-AS1, PRKD2, SAE1, SNAR-E, AP2S1, TLN2, PGLYRP1, MIR769, CCDC61, ZNF577, LDHAL6B, ZNF45,
LOC100379224, ZNF225, RNF111, ZNF224, ZNF221, ZNF155, ZNF234, ZNF230, ZNF235, ZNF112, GABPB1-IT1, HDC, ZNF568, MIR1266, BCL2L10, DMBT1, ZNF222, ZNF223, ARPP19, ZNF285, EID1, TUSC7, SELENOW, TPRX1, NOP53,
SNORD23, KCNJ14, CYTH2, PPP5D1P, MNS1, VASP, CCDC8, FGF21, MAMSTR, RASIP1, FUT1, IZUMO1, EMP3, ODAD1, TMEM143, ZNF114, ADAM10, CARD8-AS1, TMOD3, LYSMD2, SCG3, DMXL2, GLDN, MIR3190, MIR3191,
BBC3, INAFM1, DTWD1, TEX9, FGF7, CEACAM20, MEIS3, FPR3, ZNF841, LOC100505715, ZNF226, ZNF227, ZNF233, GABPB1-AS1, MIR4712, GNB5, SLC27A2, CA11, DBP, NTN5, SPHK2, RPL18, CEP152, ATOSA, LMTK3,
PPP5C, MIR371A, MIR372, MIR371B, MIR373, MIR516B1, MIR517C, MIR518A2, MIR521-1, MIR516A1, MIR522, MIR518E, MIR520H, MIR519A1, MIR527, SIGLEC12, SYNGR4, KDELR1, CACNG6, CCDC9, HSD17B14, BCAT2, PLA2G4C, CABP5, MARK4,
NEDD4, CKM, ZNF576, ZNF428, SRRM5, CADM4, SECISBP2L, SLC8A2, ZNF404, ANXA2, MAPK6, EHD2, CRX, SACK1E, SPACA4, HIF3A, C5AR2, C5AR1, NLRP12, BICRA, MIR515-1, MIR519E, MIR515-2, MIR520E, MIR518C,
MIR524, MIR525, MIR520C, MIR520A, MIR521-2, MIR520B, MIR519D, MIR517A, MIR519C, MIR518B, MIR518F, MIR526B, MIR1283-1, MIR523, MIR520F, MIR526A1, MIR518D, MIR1283-2, MIR519B, MIR518A1, MIR526A2, MIR516B2, MIR516A2, MIR519A2, ZNF609,
EMC9, FITM1, DCAF11, PSME2, PSME1, PCK2, SNRNP70, NTF4, LHB, CGB8, KCNA7, CGB5, CGB7, CGB1, SNAR-G2, SNAR-G1, CGB2, CGB3, LIN7B, C19orf73, RUVBL2, PPP1R15A, TULP2, PLEKHA4, CALM3,
LYPD3, PHLDB3, ETHE1, ZNF575, IRGC, KCNN4, SMG9, LYPD5, PLAUR, PINLYP, IRGQ, SULT2A1, TRPM4, ZNF283, GABPB1, MYO5C, MYADM, ZNRF4, ELSPBP1, SULT2B1, OPA3, MIR512-1, MIR498, MIR512-2, MIR1323,
CARD8, MIR520D, MIR517B, MIR520G, RNF31, REC8, TSSK4, IRF9, IPO4, NEDD8-MDP1, TINF2, MDP1, NEDD8, TM9SF1, GMPR2, CHMP4A, MIR935, CACNG8, GYS1, DHDH, FTL, HRC, MBD3L3, MBD3L2, MBD3L5,
MBD3L4, ZNF557, CACNG7, SNAR-C4, SNAR-C3, CYP19A1, CGNL1, UHRF1, FRMPD2B, MYO5A, GRWD1, DPRX, PSG9, NUCB1, PTPRS, FLJ25758, LRRC7, COPS2, NDUFAF4P1, MIR4716, SHC4, DHX34, HERC1, ATP8B4, PPFIA3,
BSPH1, GRIN2D, BAX, XRCC1, TCF12, ACSBG2, INSR, ALDH1A2, CLPP, ALKBH7, PSPN, LOC284379, ZNF813, ETV1, ZNF331, WDR72, GALK2, BIRC8, VN1R4, FAM90A27P, ZNF845, ZNF347, MYZAP, ACER1, GCOM1,
MLLT1, GTF2F1, MIR3940, KHSRP, TPM3P9, ADGRE4P, SH2D3A, TRIP10, GPR108, TNFSF14, TUBB4A, VN1R2, DENND1C, CRB3, ZNF665, ZNF321P, ZNF320, FBN1, SLC25A23, SLC25A41, RFX2, ICE2, VAV1, C3, KLC3,
TMEM236, CD70, MYO1E, MIR511, TNFSF9, ZNF415, ZNF677, FAM227B, ZNF765, LIPC, ZNF761
